# prepuce mesenchyme of male

Organism: Mus musculus
Source: Alliance of Genome Resources curated wild-type expression
Aspect: anatomical structure

Genes expressed here (2):
- Esr1 (estrogen receptor 1 (alpha)): (TS27, immunohistochemistry) PMID:26598695
- Ar (androgen receptor): (TS27, immunohistochemistry) PMID:26598695

Identifier: EMAPA:30650
Parent terms: is a male reproductive system mesenchyme; part of prepuce of male
